TAF15 (TATA-box binding protein associated factor 15) (part 2 of 2)
Homo sapiens, TFLink, small- and large-scale evidence

Targets, continued:
PNLDC1, DDX19A, FKBP4, ZNF747, TAF1D, MUC4, PRIM1, BORCS8, NDUFAF2, SDC1, DRC1, MAPKAPK3, OXA1L, GOLGA4, ARHGEF25, MYT1L, CCDC39, COMTD1, NR3C1, MAP3K14, ZNF556, UTS2B, TSC22D1, BHLHE23, LMBRD2,
PTPDC1, CCDC86, PCCA, RNF225, MADCAM1, ADAMTSL4, NWD2, AP3S2, JADE2, PPIA, CD9, ZBTB34, SLC40A1, E4F1, AGXT, ARL4C, KIDINS220, LRRC28, TMTC2, UBE2V2, NRBF2, MED29, STRN4, POFUT2, MTSS1,
RAB11FIP4, PKN1, HAND2, NUFIP1, LCA5L, MIOS, YJU2B, ARL8B, RAB33B, ZFAND2B, CHID1, CIMAP3, RCN1, AQP11, CLEC4D, H2AC6, ZNF576, SOCS2, B4GALT6, ZMYM1, C4orf46, MAP4K5, FBF1, ZNF180, ANKRD36B,
TCF7L2, LSM12, ZFP69B, MALSU1, C14orf180, NRDE2, CHCHD7, PCID2, M6PR, LRP5L, LEKR1, GUF1, ENY2, GAD1, TJP2, SERPINE1, FAM182B, HSD17B1, ATG16L2, PBX3, RBPJ, ESR1, NEDD1, LRP12, SRC,
FDX2, LTO1, MPIG6B, MAN1C1, H6PD, DRC9, PGBD5, SLX9, PPP4C, ING1, COL21A1, MYG1, BACE2, SMARCD2, PARD3B, USP36, KLHDC3, AHCYL2, METTL1, PRR15, WIZ, AGFG2, NISCH, RNF150, CHAF1A,
TPM1, EIF3G, POLA1, MCMBP, INTS1, RDM1, DBNDD2, TRPM1, ANKRD6, SRP19, CCDC78, PARN, HSPG2, INPP4A, STRBP, ARID3B, SH2D3C, LHFPL5, HOXA4, LGR6, GATA2, SLC39A4, YBX1, ZNF516, TIAL1,
SMURF1, CACNB2, CPEB1, DOCK7, CCNYL1, ITPR3, DDX6, SLC11A2, DENND6A, THAP5, PYGL, FRMD6, TUBA8, PPM1B, DUS4L, CBX3, RGS12, HYAL3, DNAJC30, SMTN, SIVA1, NT5C, IGF2BP2, RAB4A, TOB1,
PTBP1, IRAK1BP1, MGAT1, TRMT44, DNAJC13, UTP4, SLC9D1, ANKRD39, CUL9, SLC30A5, CDCA8, OXLD1, ANKRD11, ZNF667, CS, CAPN1, ACSS2, SLC22A23, SMDT1, MRPL42, MBD5, GANC, RIC8A, DACT1, CRIP1,
NKX2-1, ZNF528, FKBP8, GSE1, PRAF2, TEKT2, SHE, FARSA, TAF10, SASS6, SEC14L1, CPT1C, STAG2, MSH4, C1orf198, CRHR1, STT3A, WDR26, SLC26A2, ZMYND8, INKA1, HASPIN, RPS8, RASGEF1C, ZNF771,
PLXND1, PDE4B, INTS9, CDIP1, FBXL6, THNSL1, ZNF81, DGKI, TGDS, DGKA, PSMD12, AIFM1, SLC38A2, BCL2L2, RPP40, PAH, MOCS2, BRD10, OSCP1, RAD51, UTP6, CTDP1, PDE4A, LAT, CCDC88C,
APLF, EP300, PRDX5, SNRPN, GGT7, ANXA3, PIPOX, EEF1B2, PLA2G4D, KCNN1, RPL36AL, THOC3, CHCT1, PKN2, SNRNP27, CITED2, WBP1, C1orf210, CTDSP1, SF3B3, PPTC7, ELP1, SAMD13, AAR2, CARHSP1,
TMEM87A, GLOD4, METTL26, FDFT1, NFYB, EGR3, METTL2B, SNX30, CCDC47, PSMC2, ZFX, AIP, CA11, BCAR1, ZNF256, DHX15, KCND1, CD109, ALDH4A1, ECE2, TATDN1, ETFRF1, VWA7, TRIM36, SOS1,
DLC1, DHFR, DCK, SLC22A11, MYO19, ANKEF1, LYNX1, BAIAP3, ETFDH, IRF8, NDUFB2, RLIG1, STMN3, THBS4, TET2, GPR157, SGSM2, VPS26B, TMEM221, CALM2, MVK, BAP18, COMMD1, ZNF267, NTMT1,
DENND4B, ARHGEF1, RASGRP2, MYH10, TENT5C, NDUFA10, ATXN1L, ZNF710, ZNF148, SMYD5, PDIA5, C1RL, SFXN5, HYOU1, NUP160, ERCC6L2, HCFC1, STRADA, AZIN1, CREBZF, ZNF529, CRELD1, OBSCN, SF3B4, THAP6,
DOT1L, TRIM59, CNOT3, KAT5, HDDC3, SEMA4G, LAS1L, SSRP1, FZD5, MXD1, ECH1, STAT6, PRC1, TMEM263, TTLL5, DPP3, DPCD, FKTN, MRPL20, CCDC136, IFT38, LTA, KLHL28, RHBDL1, ENTREP3,
PLK1, XPO4, UBALD2, ARPC4, AP4S1, NDUFAF1, SGTB, LCMT1, MDFIC, DHRS7, ARL15, TACR1, CAMK2G, NHSL3, RNF115, ACOT7, PISD, RPS19, CCDC127, FAM131A, CLCN3, GID4, RAD18, METAP2, FAM53B,
PSMG2, BCL11B, MTG2, SPATS1, ATP6V1G1, ALKAL2, AKT1S1, TMEM68, ARL6IP6, EIF1B, WDR31, EFNA1, NCOA7, NACC1, PMPCB, ALDH18A1, NR6A1, SMIM26, ZEB1, TMED4, DRC4, CCDC125, NIPAL3, ACIN1, PDZD9,
RNFT1, COX6C, DTNB, SLC45A1, APCDD1, MYCL, LRRC47, ARRDC4, ZNF581, SYAP1, DHRS4, ADGRG1, CHURC1, ZDHHC8, ARPC3, CCDC140, ACTR1B, CFAP52, ZNF432, NFKBIB, PRDX1, EPS15L1, TIMELESS, CDK5R1, SCNN1G,
ORC3, NRGN, CCNB2, NPAS2, CARS2, TSNARE1, MSH6, SORL1, SORCS2, PRPF18, RERE, POLM, TTC12, FOXO4, DNPH1, TBC1D30, IAH1, EDARADD, IL17RC, SMAD7, AGO1, BCAP31, IGF2BP3, FAM120B, PITPNA,
ZFPM2, AHSA1, MRPS24, PSMD5, RNF169, SOCS6, KCNAB1, ATP2A2, AP1S3, MAP3K7, TEDC2, IKZF3, SENP1, TBC1D10B, FYRD1, DGKQ, SSBP4, NBL1, MIS12, MED28, PIGH, DNAJC1, KDM4B, YKT6, TSACC,
ZNF791, RAB14, ZNF236, SYMPK, ITPK1, DICER1, P3H3, IQSEC3, BRSK2, AGMAT, MREG, TBC1D2B, SIK2, GRWD1, SUPT5H, ERMAP, SEC14L5, MIDN, TMEM59L, MNX1, MCM5, GIPR, ADAMTS4, IMPA2, FBXO46,
LIMK2, POLR3F, ASB8, TSPAN14, H3C1, PCBD2, ORC6, PODNL1, BUD31, HIRA, IFNGR1, ZNF48, ANKRD50, CDK2AP1, PIDD1, IL17REL, TRIP12, ZNF565, RFX1, TYSND1, DNAJB12, GEMIN5, CHDH, FBXO5, BMAL1,
SHPRH, PTK2B, DNAJC16, P4HA1, IL12A, LIMS1, BARX2, EGR1, PIBF1, FZR1, FRZB, PIGS, SPIN1, LPCAT3, MMACHC, ANKRD10, NEK5, F10, THTPA, ZNF503, GRIN2A, FAM149B1, BABAM1, ZNF671, MGAT4B,
ANKZF1, PLXNB1, EMC9, RAC1, TEF, TVP23B, ANAPC10, TMEM170B, PKHD1L1, DPH7, ERICH6, MEMO1, PRF1, PPP1R12C, PPM1F, SRD5A1, NMNAT1, TRIM47, ABHD5, VTA1, NRBP1, DENND2B, FAABTP, AMN1, AKIP1,
PRELID3A, CHODL, RMND1, MCFD2, TRMO, AK6, CTSB, ABCA7, ZNF24, ZBTB35, HMGB2, TMEM37, CENPI, GSDMD, POMZP3, MAGOH, COPS3, SACK1G, PPARD, PDE4C, ATG5, P2RY2, DHX36, LAMTOR3, HIGD2B,
FAM162A, RYK, MRPL10, PIGL, TEX264, ATP4A, RRBP1, ADAMTS16, SDHA, KCNH1, CCND1, SNTB2, CHMP2A, ACER2, PRR3, LHPP, MATCAP1, ZNF445, GABPA, ARHGEF12, TSR1, DHX34, MPZL2, MTG1, SLC25A45,
YWHAE, DPP8, NAE1, APPBP2, DNMT1, NOL9, RAD52, SETD5, NXN, CHTF8, RNASET2, H2AC11, BCAM, ANAPC11, ENTPD5, SOAT1, POLR2A, PIWIL2, FRS2, RCC1L, NOL8, MLF2, CDH22, C2orf42, APBA2,
RPL31, MCL1, MPI, NUP58, WIF1, CPT2, INTS13, CDK3, MPHOSPH10, ACADSB, H1-10, ZSWIM4, PI4K2A, GMEB2, MSX1, NSG1, EEF1D, RPL12, ICE2, YIF1B, PLAUR, KPNA2, ZNF567, GLIS3, DZANK1,
MORF4L2, PLP2, CFAP97, PLIN2, BET1L, GABBR1, DUSP14, FGGY, TOE1, CNDP2, LIME1, PIGX, LRSAM1, ATXN2L, SLC38A12, NOX5, PABIR2, LSP1, DYRK1B, PRPH, DNAJA2, GMNN, CUEDC2, FAM9B, ALG2,
KIF20B, MRRF, ZNF500, SECISBP2L, HCRTR1, SUOX, TFB1M, ZNF12, TCTA, ZNF436, PINX1, MINK1, CIAPIN1, SCGN, AMZ2, C1orf167, ASAP2, DUSP16, SAP18, SLC33A2, SRR, ESRP1, POLR2E, INPP5B, PRKAG2,
YWHAZ, TRIM23, TTLL4, ZNF551, EPB41L3, PIGW, IFT172, PTHLH, SPON2, NGLY1, TRAF6, HMGN2, EIF5A, AKAP9, RPL37A, TTC28, KAT7, MASTL, B4GALNT1, FBXO15, CHRNB1, ARPC5L, IKZF5, DDX47, NUDT4B,
PHC2, IMPACT, OCIAD1, HSD3B7, MOK, CDC42SE1, AKT2, RWDD2B, NDUFV1, ERCC5, TRIM62, CORO7, TSNAX-DISC1, CAV1, SLC25A2, EFHC1, ZNF449, GRB7, PITX2, INPP5J, ADD1, BLOC1S2, AEBP2, GRAMD1A, CTPS2,
SMG7, SLC35F2, FAM222B, RARS2, ZNF501, MSH5, AK2, RPL11, SESN1, CSNK1G3, MTHFSD, FTO, NFATC3, PSMF1, SEL1L, ASB3, RAPGEF6, MIEN1, EI24, CCNT2, ZNF513, DNA2, COMMD9, MTERF4, AKAP12,
SPRY2, SLC6A1, ZNF559, MICU2, DSN1, ELOVL1, EPC1, PRSS42P, MYLIP, TRIP4, PTCH2, BAD, CD164, FAM193B, MTHFD1, AHCYL1, MTMR14, KLHDC4, CARM1, GSTO2, FIGNL1, TMEM41A, ANXA6, MRPL36, ATP10D,
ORC1, FAR2, ESPL1, ZNF527, HEBP2, PRKACA, LOC441493, LDLRAD4, CERK, MRPS31, HAAO, KCTD14, GSAP, CPSF2, TMEM45A, RPSA, ZNF519, CIITA, ANAPC4, ADGRD1, NANOS1, MRPS11, NAGS, SHCBP1, RPTOR,
GTF2A1, ITFG2, FBXL12, HOXD1, GTPBP6, RNF185, MAPK3, IDH3G, PLXNA1, GALNT4, GORASP1, RPS15A, SYCE1, LAMTOR4, CCER1, IP6K1, CKS2, COG8, ZNF774, TAFA5, NFKBID, LAMA3, TMUB1, IL6ST, EIF4A1,
CALR3, NKAIN3, SLC25A12, MAT2B, ETV2, GDI1, PHKG2, DHRS4L2, PPP1R12A, ATL2, PINK1, APBB1IP, EIF4G2, ZNF260, GPN1, ASCC1, LANCL1, FAM78A, DPP10, ATG7, RPL26L1, NOD1, FYTTD1, OXSM, F8,
ALKBH1, RASSF3, PCNX2, PURA, WDR81, ZNF773, ACY1, AGK, RANBP9, DNAJC19, TRMT13, CUL2, UNC50, ITIH5, INA, PGBD1, LMF2, NEUROG2, AUTS2, DLGAP3, USP9X, ZNF790, ABHD15, RFFL, BAIAP2,
ERFE, CRLF1, DTX3L, AP2B1, GPC2, TNFRSF10C, SUMO3, ROBO3, NOXO1, SDHAF2, LHX1, MEGF8, SEC16A, NFATC1, ZG16B, ZFP36L1, FLNA, FAM219B, NALF2, STK38L, PCGF1, POLR1A, ACAD9, MRPS14, COPS9,
ISCA2, ALKBH2, UFSP1, OSCAR, AXIN2, ZNF770, H2AC21, SEPTIN1, DERL3, RBPJL, ZNF429, TMEM98, COL19A1, CXCR4, MICB, ERI1, FAM50B, NUDCD2, SDF2, MC5R, PCIF1, ACSF2, SNURF, PITX3, KIF4B,
VGF, MTFMT, PCNX3, PEX10, DIRAS1, SCRIB, FAM107B, TNS1, CCDC180, MAEA, TRMT10B, GOLGA8B, LENG8, TPPP, PCBP2, ETS2, CCM2, TLCD4, TAF4, C2CD4A, MSANTD2, CEND1, GLS, HMGN4, UROS,
SLC4A5, KRABD2, MMP14, IRF2BP2, UBAP1L, SH3GL1, RIBC1, TMEM79, COA6, SLC7A1, ADGRA3, HPDL, MTERF2, GPR162, ELOVL3, MRPS18A, DNAAF5, FGF8, FMC1, INSYN2A, GSTM4, LRRC23, ECHDC2, FDX1, SETD6,
QTMAN, GCN1, SHISA3, IDE, MAG, TTL, COL9A1, SNN, SNAP47, SLC49A4, NBPF9, RNF145, RNF34, ALKBH7, ZNF420, PJA1, DDX27, ING5, HPS1, CHMP1B, FBXW11, PRKDC, ZNF213, MED4, WNT10A,
UBTF, FBN2, MT1G, KATNAL2, PASK, CTXND1, TBXAS1, PTOV1, ISOC2, CRYM, RBM3, ZRSR2, GAPDH, KRTCAP2, CNTNAP5, AKAP13, B9D1, ZNF343, DMPK, THOC5, PSMD4, STK26, CPSF4, RSPH14, AKNAD1,
PABPC4, CDC42EP4, AUNIP, IRF3, CERS4, FAM184B, USP16, CABCOCO1, TSNAXIP1, PAIP1, CHKB-CPT1B, LIMS2, MRPL54, VPS26C, TMEM203, HEBP1, FOXJ2, CALM1, MAN1B1, KRT8, HSPA5, SPEG, CAGE1, RPH3AL, SLC9A5,
SF3B2, DAZAP2, TNFRSF13C, FGF3, EP400P1, IFT25, MTPAP, TPST1, FUZ, VPS33A, LRCH4, NKIRAS2, RPS25, POLB, ADAM22, PTK6, TP53I13, TMEM214, ACAP1, NDUFS5, FTSJ3, LSR, ACP2, FBXW2, FAM86B1,
LRCH3, FAM111B, SPOPL, MRPS25, IGLV1-47, YIPF4, SLC29A2, RHOF, CCNQ, GNA15, GMFB, ERAL1, TMEM178A, ZNF467, PROC, UCHL1, PIP5K1C, FXYD1, CHAF1B, NDUFS2, ANP32A, MRPS30, EEF1A1, TSPOAP1, FER,
ETFB, PLPP4, CDO1, SLC35D3, KAT2B, TJP3, RPS5, PEX11A, XRCC3, TRMT11, FMNL1, ARID3C, PSD2, ESD, ARSJ, ZNF425, UBE2Q1, ZNF440, ARFGAP2, TNFRSF1B, ME3, ADGB, WAS, KDM8, DYSF,
DYNC1LI1, S100A11, TPI1, BOP1, SPNS2, YEATS4, ZNF385A, EVA1C, RNF13, HS3ST6, CCDC92, TMEM141, RPAP1, DIP2A, MYL3, ZNF300, NKAIN4, PAK5, CENPC, PRXL2B, ASAP1, ACTN4, PSMD11, DCTPP1, ST3GAL4,
CABP1, SLC27A3, C22orf46P, DLEC1, MET, LRFN2, SOX1, TGFBR3, SS18, FMR1, HTRA1, GABARAP, SFXN3, AMFR, LRFN3, WIPF2, AGBL2, ARFRP1, SLC27A1, ZNF597, SAC3D1, ATP5PB, TPST2, PLEKHD1, PRKAA1,
HMBS, BEND6, TAS1R1, MFGE8, TCTN2, MSTO1, BAP1, APBB2, CACNA1E, LCN9, RIGI, C6orf136, FBXO17, ERICH5, ZNF461, ALDH3A1, ZSWIM8, ZDHHC19, ATF2, IGSF11, PLEKHO2, HMCN2, THAP1, DEAF1, RSL1D1,
ZDHHC4, SFXN4, B3GALT4, NEDD4L, ZNF584, MELTF, PPP2R1B, C3, AATF, NR1H2, HSD17B10, NKIRAS1, LILRB3, YBX3, RESF1, WIPI1, STYX, ADNP2, EXOSC8, RORC, RREB1, RAB40B, TPBG, SIRPA, PEX2,
REPS1, ATCAY, ZNF395, TLCD3A, CC2D1B, COBLL1, RPLP0, PKN3, PLRG1, SLC29A1, RTL8B, ZNF140, NHERF1, CHFR, APBB1, MYO1C, LSM2, NCAPG2, ARRDC2, KIAA0930, RUNDC3A, DCAF16, COA7, ROBO1, SGSM3,
S100A2, PRKCE, FTH1, HOXD9, RAP1GAP, NOC2L, DTWD1, ZNF699, DNAAF8, KMT5B, YAF2, ZNF41, TRMT5, L3MBTL4, MAP4K4, INKA2, PPP1R15B, NEDD4, SLC33A1, VEZF1, PHF8, ZDHHC18, EWSR1, IGFBPL1, ANKRD35,
HBM, ACTB, GPR160, NYAP1, KCNAB2, WBP4, INO80B, RNF19B, STT3B, MCAM, WIPF1, WDFY3, PAK1IP1, AP3M2, LRIG3, NOCT, PELI2, TDP2, MED30, LYRM4, SAMD8, GZF1, NOL3, TEX9, ZSCAN30,
SLCO3A1, RAB18, NUDT6, KIF16B, SLC35A2, SUGP2, CTBP1, CCDC137, AOPEP, WDR53, SHROOM3, CTXN1, TOMM22, GLTP, RUNX1, CBX8, GTF2E1, PLEKHH1, SH3BGRL3, EIF3I, DCAF4, ZCCHC17, WWOX, CFAP96, TGFB2,
TMEM50B, GINS3, NTAQ1, EAF1, PIP5KL1, FOXM1, CRCP, RCHY1, PDE12, ZNF101, VPS37B, ARHGEF3, FJX1, HS3ST1, EFCAB7, CANT1, KPTN, CCN1, GMCL1, PDCD2, ERBB2, RGL2, RPS10, ZNF200, LMAN1,
GSTT4, UBALD1, CDC50A, IMMP1L, CDKL1, SRPK3, NDEL1, ZBTB48, MFNG, POT1, HEXD, DENND3, ABAT, MXI1, PHF12, MYH7, PLEKHA5, ACSS3, ANKRD13B, SLC75A1, POLL, CAPN15, DAGLA, CENPS-CORT, C1QBP,
DCUN1D4, DVL1, NID2, RPS2, TMEM92, MT1X, DAPK1, MDM4, HNRNPK, CIZ1, TRA2A, SLC18B1, LTAP1, R3HDM2, GLI4, CLIC6, MRPS18C, DOK3, CELSR2, SRSF11, WARS1, TRAP1, PA2G4, MCCC2, ZNF524,
ARPC4-TTLL3, FN1, HSPE1, SLC7A7, TUBB3, BMPR1A, ADSS1, NBPF11, TMED9, ROBO2, ODF2, HUS1, TARDBP, ZNF19, ART5, DDX50, MEF2A, TUBGCP4, GOT2, PYCR2, KBTBD4, LCTL, PHF3, EPS8L1, NDUFA3,
IGHJ5, QSOX1, TBX10, GHRHR, FAM169A, RFX2, LBX2, SRXN1, FCMR, RP9, WNK4, MPHOSPH8, THBS2, TASP1, METTL3, PBRM1, GDF15, SSBP2, PPP3R1, AGFG1, SNRNP25, FBXO34, LOXL1, TBC1D7, MCM9,
ZC3H14, SCAI, UGCG, UBQLN1, PLOD3, SNX6, NDUFB1, C2orf76, SNED1, LNX2, ANKRA2, CLK1, BIRC6, GALM, SON, CZIB, USB1, GRB2, TTC31, UBE2F, PKIG, POLE2, SPESP1, VEGFB, BBS9,
CACNA2D4, CREB3, CCNI, MYEOV, FAM217B, DAB1, ATG101, FBXL18, NEURL1, RANBP3, THAP8, RMP64, IQGAP1, BCKDK, TRPT1, OFD1, TTC23L, SGTA, BFSP1, SIM2, AMN, MOB3B, PAOX, CHMP4C, GPATCH11,
NRP1, HP1BP3, MOB3A, RNF112, FNTA, ESYT3, SRBD1, PAX6, THOP1, KMT5A, CLCN5, DZIP1, DYRK1A, TAPBP, RBM34, HAPLN3, DUSP10, TMEM50A, TERF1, SMIM19, DHX57, TMEM120A, UNC45A, SOX6, ARL2-SNX15,
HIGD2A, DCBLD1, EIF4ENIF1, SCFD1, PKP4, PPARGC1B, FGD6, TAP1, TRAPPC13, LHFPL2, PDCD2L, NDRG2, LRRC42, ARHGAP20, SNAPIN, CNTRL, HSF4, SYCE2, NMUR1, TAF1C, SKIL, CAPS, CCDC12, AMPD3, AADAT,
CHKB, KCTD9, CLYBL, KIAA0753, SLC25A25, ADORA1, CCAR1, MOB3C, C1orf159, MCTP2, RCL1, DLG1, SLC25A10, TNRC6B, TRIM2, CES1, COMT, RGS17, ZPBP2, PLD3, TAFA4, CABLES2, ZNF852, INTS4, LDLRAP1,
RPL28, GAB4, CCDC88B, KLF10, PPP1R2B, ZNF839, MERTK, ACSS1, ZNF746, GRID2IP, GNL3, CAV2, ZDHHC21, TAFAZZIN, EIF3J, ATP2C2, NFYC, WDPCP, AMDHD1, PRKCQ, KTN1, NLK, UGGT1, TTC36, ANKRD13D,
ZNF740, FEN1, SLC7A2, MXD4, AREG, AACS, PLSCR3, IMPA1, ST7L, MFF, SEC61B, CHMP3, USP19, FBXO25, SLC1A5, ANKRD28, FBLN5, SNRPB2, ADRA1B, PLEKHA2, ATR, DST, FLYWCH1, ECT2L, ZCCHC8,
PRIMA1, RFC1, ATP6V1C1, MRPS35, SMARCC2, SLC25A35, HOXA10, SAP30, GALNT16, MAPRE2, RELL1, GLUD1, C19orf25, SLC38A5, SETDB2, AIDA, CDK18, OPRK1, IFT80, SMG5, FGF2, CDCA7L, PEX14, ARL10, PXN,
PKD2, E2F8, KCTD19, TBCB, SIN3A, RPS27L, ANKRD27, NFRKB, LAMB2, RBFOX2, DNAJC18, NECTIN4, CHCHD3, PI4KA, BRF1, TOMM6, RNF168, CCT8, ZNF786, NOP16, RSRC1, GAREM1, GCM2, NUDT22, TRUB1,
POPDC1, EEA1, TGFBI, PCYT2, ZFAT, CEP95, CPED1, GMPS, KIAA0319L, RPS6KA5, JKAMP, NEIL3, USP30, KLF14, CTPS1, FANCD2, HEY1, COQ10B, LIN7B, SMC4, PROSER1, ERCC3, SPTSSB, PGM2L1, COQ6,
NAA35, CPE, PARK7, CLDN16, RELN, SGK1, DPP9, FADD, CTBS, PCSK4, TRIP10, TLK1, SLC39A11, TIMM21, ENKUR, GEMIN8, ATG13, DOCK5, KRT17, PIGQ, TOGARAM1, PXDC1, PLA2G4B, RWDD1, PACC1,
CASP6, HNRNPDL, SPAG1, TSNAX, ABCB10, OAZ2, SLC6A18, TTC39A, RAP1B, DDX52, XPO7, NOP58, MED23, ORC4, KCP, MRPL3, MUCL3, CBFA2T2, LRRC46, PIGC, PGRMC2, SLC6A4, PRUNE1, ERBB3, IGKV6D-41,
DNAJB5, ADGRV1, EED, CD8A, HPGD, HMGCR, UCHL3, GORASP2, ANO2, SPG7, ZNF792, GRK3, ZNF525, TKFC, CCDC124, SERPING1, RAB2B, TGFB1, DIDO1, VAPB, CPEB4, PTK7, BTBD9, RBM48, DPY19L3,
GPR176, TSSK6, ABT1, BSDC1, SLC68A1, LMNB1, TJAP1, GSDME, BOD1L1, RAD51B, CFAP46, TMEM135, AHCTF1, CDC34, NBPF1, PTCHD3, GGT1, ZDHHC22, CSKMT, U2AF1L4, IVNS1ABP, OCC1, G0S2, ASH2L, SET,
GOPC, RPS6KB2, AAMP, NDUFA2, ALDOC, ASXL1, ODR4, COQ5, ITGB3BP, MAN2B1, RGS5, BSCL2, CFAP53, SUZ12, COL18A1, AMD1, FDXR, ZBED8, UBXN6, KCNK7, PCLAF, INPP5A, DDX10, PLSCR4, TXLNG,
SETD2, NRG2, NR0B2, GNAQ, ELOA, TBX15, COL8A2, AGL, RFXANK, SLC66A2, ARHGEF37, TMBIM6, PRKCD, RDH10, C12orf57, TRIM15, STK11IP, DCLRE1C, PHIP, ZNF860, CEMIP2, CRIPT, GPI, SATB2, TLE3,
STIM2, ZNF518A, BMP8A, ZNF433, ADPRM, SERINC2, ERICH1, AGPAT2, FGFR2, SRSF5, MINDY3, TMEM18, LIPA, TREX1, YPEL3, TNRC18, RESP18, PAFAH1B2, FEZF1, C19orf47, ETHE1, GFM1, BTBD1, RNF111, RIC8B,
ENGASE, ZDHHC5, NACA, CYTH2, RANGAP1, NT5DC4, SMC1A, HHIP, PELP1, CXADR, FAF2, MYO9B, C19orf81, LINS1, SIPA1L1, SRSF2, EEF1AKMT2, PPM1D, BTD, PROCA1, AKR1A1, UCN2, NCAPH2, EPO, JPH1,
CILK1, PAIP2, FN3KRP, RPS4X, TMEM131, USP22, MTX2, MYL11, CRTAC1, CMTM3, TRIM25, VPS11, R3HCC1, RDH13, BRD2, CABLES1, MSANTD1, SFSWAP, TBL1X, MZF1, ATP5MC1, DPM1, SMU1, CLTC, PTBP2,
VHL, SPAG16, SLC6A8, WDR90, HSPA1B, RNF216, MGAT4C, AGO4, SEMA4F, LETMD1, DET1, NKAPL, BMI1, GFI1, CCDC28B, MED7, AK3, FEM1A, PLS1, PON1, NOTCH3, TNFAIP1, RALGPS1, RPL27, TNIP2,
KIFBP, DPH5, TMC4, ZNF274, FAM20A, FIG4, RAB3IL1, ARPP21, PACS1, NDUFA11, GPKOW, AGPAT1, LONP2, PPIE, ANKLE2, ZNF563, LRPAP1, ADM, H2AJ, ZNF599, HIF1AN, MYO1F, CAPZB, DTX4, NGEF,
CAMK2N2, NUP188, KYAT1, RRM2, JAK2, RUSC2, FOXN3, TRIM39, SFTPC, LIG1, NSDHL, HAGHL, GATM, MSRB3, UBN2, KMT2A, AKAP8L, NUP37, SNX2, GLMP, PYROXD2, PSIP1, ZFP82, HBEGF, DDX46,
TTPA, SAMTOR, COPA, NPC2, LGI4, MARK4, PGCKA1, PTMA, MAPK13, KDM5A, KBTBD7, UBE2N, SNX8, FUT8, PC, ARF5, PPP1R8, ANKRD40, NME9, TSEN15, PPP1R15A, PRICKLE3, DPM3, NRBP2, MRPL33,
KIZ, USP11, CARTPT, ELF3, CLASP2, HIPK1, EHD4, PHF1, ATP5F1E, TPCN2, FNDC3B, AP2A1, SH3BP2, COMMD5, ARHGAP40, EML2, ABHD1, IFT88, SH2B1, SETD9, TM9SF1, ATXN2, STXBP1, STARD9, TRMT10C,
NOL4, UVRAG, CBY1, NF1, AJUBA, EXTL2, HOXB5, STC2, GINS4, BCKDHA, MYO5A, SMAD9, HEXIM2, ZNF468, ICAM4, GOLGB1, SLIT1, KCTD13, BRAF, MANBAL, MYBL2, VAMP8, ELP2, NEK1, SNRNP200,
CHMP4A, HADHA, C1GALT1C1, UNC93B1, IFT57, THEMIS2, PPP1R3F, SPCS3, SRRM2, CKAP2L, PWP1, GRK2, SNX16, SQSTM1, RAX2, BICD2, RNF207, ZMYM5, SGO2, ANKRD2, ALOXE3, SLC35A5, FAM240C, CAPZA1, ITIH3,
RAB17, UTP3, DGKD, PFAS, ERCC1, CDKL2, TRAPPC4, C9orf40, POGLUT2, PRPF4, PPM1K, GPATCH8, BCL3, MEI1, LUZP1, VAX2, HINFP, MAPK8IP3, POLR1H, ISM1, ZDHHC6, PFN4, RABL3, ARMC9, PPP2R2D,
SSBP3, SLC44A2, NQO2, MAPKAP1, SLC29A3, INPP5D, YWHAB, GPATCH2, LEFTY2, CCT6B, HS3ST2, DNASE1L2, SP8, EPN3, ARL16, BOLA1, GAA, KALRN, PIF1, NCAPD3, PXT1, ELMO3, SHLD2, VAMP5, PLSCR2,
ANGEL1, EPHB4, ABHD14B, ZNF160, GUK1, TMEM229A, DNAJB14, H2BC18, TUB, RTN4, CLP1, XRN1, CEP170B, PARP2, DPF1, CLTCL1, ABCA3, FKRP, TTC34, DDX55, FN3K, RPL22L1, PNP, TTLL12, ARHGEF10L,
ANKRD20A8P, CNOT9, SRRM4, NR0B1, HSPB9, SLC9A3, ADRA1D, ADGRA2, PLCB4, RABEPK, H2BC5, EIF3L, GAD2, USP46, TGIF2, OBSL1, PTCRA, SLIT2, SMARCA1, EXOG, FLII, TBXA2R, RAB21, LIMD2, SPR,
NUP50, RAD17, SLCO5A1, PRDM5, GTF2A2, PHAX, DMKN, FRY, C2CD2L, SRGAP3, SNRPF, PHF20, AHCY, MEST, IRF9, JSRP1, ZC3H3, PARP8, RASSF5, FKBP10, PYGM, PTS, PRKCA, FPGT, USP27X,
C5orf63, PLAC9, SPTB, LRRFIP2, ZFAND5, MT1A, PRSS23, LMO2, POLR1C, SNX24, CCDC138, SPG21, CRTC2, ZFR2, METTL27, GHDC, NUB1, SRRM3, SLC25A11, BCL6B, NUBP2, MATCAP2, EFEMP2, FGFR1, GEMIN2,
PLCG2, ZNF585B, RBM4, CFAP99, TPD52L2, RIOK1, CENPP, C10orf143, SLC27A2, IPO5, MEX3C, TMEM72, APOA1, ZFYVE19, RPL10, GNL1, SMOC1, SPMIP4, PAPOLA, CAT, HMSD, GJD3, STX1B, DHX58, ZMIZ2,
RAG1, RPS15, ITK, SLC4A2, VEZT, FAM187A, CCHCR1, RNF6, KANSL3, WDR74, CHD1L, UBA1, SVOP, TIMP3, TSTD3P, ZDHHC14, SH3PXD2A, APOM, COX6B2, DYNLRB2, SELENOH, TIGD7, WDR47, TFDP1, TP53RK,
AIRIM, SLC1A7, IQGAP2, TMOD3, BARHL1, LRRC8E, MYMK, SUMF2, GTF3A, AK4, TRAK2, ZNF548, DHX9, ZNF488, GGPS1, EXTL3, AP1M1, ADAR, TRPM4, U2AF2, LYPD6, TPD52L1, TMEM106B, HEMK2, RPL5,
CYB561A3, ZNF91, TRIB1, MATR3, RNF227, EDRF1, JUP, MLXIP, ARNT2, CABIN1, IKBKE, NABP2, ANO5, C10orf55, SCAF4, PTPRH, OSBPL5, PHAF1, TIMM17A, KDM1A, DDIT4, MARF1, PPP1R13B, ATP13A2, UBE2Z,
FGF22, VARS1, DDX11, ACTR3, PSTPIP1, TRGV1, CYP2S1, AK9, TOX4, IDS, DNAJC8, CPNE8, HINT1, SLC9A8, CHD8, GNMT, C4orf36, SNRPA, ZFAND1, PCSK6, NOL10, TUT1, ITGB4, ACTR8, TACR2,
ZNF766, NBPF3, NSUN5, OLIG1, TRIM26, GGCX, SHKBP1, USP42, VCF2, MAK, NOSIP, DCXR, HLTF, TEP1, OAS3, PLK4, SCN2B, COMMD10, PRR29, NOP2, TMEM258, TRMT61A, EPSTI1, SLC35B1, TMEM126A,
LIG3, FOXD1, LIN54, TBCCD1, PAK4, PIERCE1, TSLIG3A, ILF3, TOMM5, MRPL16, SERINC5, ZDHHC23, DEGS1, CDK12, LHX4, ERLEC1, PFKFB3, PHTF2, SDCCAG8, WASHC2A, RAD51C, LTBP1, SF3A2, KLHL36, NDUFV2,
JADE1, KCTD1, NFE2L2, DLGAP4, NPNT, RIPK2, RAB4B, FXR1, DHX32, RHOQ, PDCD4, PHF7, CBX4, TOR2A, ATXN7L3, PTPRF, IMPDH2, ICA1, FCHO1, GSTO1, ATP1B1, UBE2E3, POGLUT1, HLA-B, DUSP13B,
MICALL1, SMARCA4, LARP4B, CNTNAP2, PPARG, CCT2, MED26, POLRMT, NCSTN, CRYBG3, MED15, ITPRID2, PPP4R3A, RCAN1, ABTB1, TEFM, SLC5A3, PNKD, LAT2, WDR93, CNIH2, FADS3, SLIRP, ZNF43, IKBKG,
ZNF189, BRF2, CTDNEP1, PSMB9, ZNF787, SECISBP2, UBE2F-SCLY, TBC1D8, IFT140, EZR, PDCD11, KBTBD8, ARHGAP33, SNORC, MEAF6, PSMD3, ARAP2, COX14, RBM4B, ELOC, B4GALT3, DOCK9, PFDN4, OXCT1, LTBP4,
PRDM2, ASZ1, TM9SF4, OTUD1, CHCHD6, TUT4, TNKS2, HPN, TLN2, TPRKB, SYT12, CHEK2, TMLHE, HERC6, TNFRSF25, ZNF574, RCBTB2, NEK9, C6orf62, STX16-NPEPL1, MCAT, THSD7A, CTNNA2, IQANK1, PIK3C2B,
CDC45, SLC35A4, MLH1, SERTAD3, PDE4D, PRKCSH, GPR37L1, RIPOR1, RSL24D1, FAM24B, UBE2D4, AFTPH, DENND1B, RFC4, CCNL1, RRP7A, CIRSR, RANBP10, MYO1B, KCTD18, RIN1, PNMA8B, GAR1, NAXE, AK1,
DENND2A, ZNF473, ITGA2B, AURKB, MIGA2, TRMT2A, IFT20, KLHL23, CFLAR, ARL5B, RPL17, SLC38A7, CFAP54, MECOM, RAD50, TOP1MT, YWHAQ, UHRF2, ATP6V1C2, SLMAP, DGKZ, CAMSAP1, XPOT, TRPV4, USP48,
TRAM1, ASL, OPLAH, FIBCD1, TBC1D32, ZFP69, P4HA2, FAM86C1P, PPP2R3B, KCTD6, NDUFV3, TRIM56, FAM174A, CAMK2B, CHST10, CELSR1, WWC3, KATNIP, USP49, USP43, DCUN1D5, PRELID2, POLR3E, TROAP, HSPA8,
CNBD2, PRMT5, STARD6, CENPT, MKS1, CFAP58, PRMT2IP, RIPOR3, GDAP2, LAMA2, FKBP9, ZSCAN12, DEK, GUCY1A2, MOB2, SPINK2, TRAF4, BFAR, ZNG1C, AHDC1, NT5M, LEPROT, IDH2, RPAP3, NUCLEOLIN,
MEF2B, CHST15, SPOP, RFX7, PXMP2, LBHD2, GPS2, IL17RD, VPS45, CDK5RAP3, BIVM, HSP90AB1, SCN5A, EHBP1, ZNF575, SPARC, GRIN1, GCA, ZNF146, MEA1, PNPLA6, ASRGL1, LRATD1, ST8SIA1, USP53,
HMGXB3, BAZ2A, CIRBP, CSNK2B, NGFR, TBC1D5, EGFLAM, GNAI2, NDC1, CCDC183, TEN1, SRGAP2C, PDZD2, UVSSA, ACBD5, FOXRED2, TNRC6C, CDH24, ETFA, IFFO1, ZC3H6, DEXI, KIFC3, C17orf75, ZNF644,
THSD4, ABCC3, CD274, ATG12, YES1, RRAS2, INS-IGF2, SLC35G1, PRSS50, FUNDC2, LCN2, ZSCAN5A, FASTKD4, ETV4, IPO9, ATAT1, NDRG4, AKAP10, ZNF713, H2AZ1, SLC30A9, TMEM65, TBC1D23, CACNA1D, SLC46A1,
TEKT4, LRP11, ATP6V1E2, PIAS2, AKAP8, SMPD1, BAHCC1, HECTD1, CYB561, ZNF264, ANO9, GRAMD2A, HSPA12B, SBF2, EAPP, ASH1L, KCNS1, GDAP1, ACADVL, RNF146, CARD8, TNK2, H2AC25, H1-5, CCDC157,
FBXL19, FIGN, PAX7, SCARB1, TTC6, SLC35H1, PPARA, DXO, TFEB, MRPL43, CCDC83, TRMT112, BSN, TMEM200A, CFAP410, ADAMTS7, PRR12, SAFB, WDHD1, CD59, ZBTB40, BMPR2, CDKN2AIP, RB1CC1, MAP2K4,
CNPY2, IGSF3, MAML1, C19orf44, WWP2, SPIRE1, ANLN, ATP2A3, UBOX5, CHORDC1, MGAT2, PHF11, PLEKHF2, HSD17B6, GOSR2, C3orf52, USP25, MBP, SUDS3, SYT3, CFAP43, PDHX, HARBI1, SYCP2, ONECUT1,
PSENEN, KLF6, TMEM138, LEPR, MICU1, GBGT1, CDH23, LGMN, USHBP1, RABEP2, DHRS12, CDC42SE2, DLG5, DNAJA3, LAMA5, LRRC41, SMIM5, RPS10-NUDT3, BCDIN3D, RPGRIP1, TDRKH, ZNF33B, RPS27A, SNX10, MARCHF7,
RTKN, AGPAT4, RIOX1, RCN3, DIP2C-AS1, DBN1, EIF2S3, SLC9B1, SFMBT1, AHNAK, MKNK1, FOXF2, CAST, CARMIL3, HSPBP1, ITPRIP, MEPCE, RALGAPA1, SOBP, ISM2, KCNB1, LRR1, DENR, PHLDB1, PYY,
BIRC2, SLC39A7, RBM18, DAXX, SIRT5, DRAP1, SCUBE3, SLC51A, DHCR24, SNF8, GRSF1, PLCD3, SPRED3, CAPG, KHNYN, PABPC1L, MIA, PCBP4, ARFIP1, CDYL, ZFP64, PRKCZ, PIR, RPL30, IK,
TICAM2, PSMD10, BAX, ASNS, AHNAK2, MTA1, DNAJC25, TLX1, TPCN1, PLXNB3, NRM, NAIF1, KCNJ11, SEMA4D, SLC39A14, RAB11FIP1, CDK9, NFIA, KIAA1586, UBE2G2, ZNF627, PDCL, TRA2B, MTCP1, CNP,
FADS1, SCLT1, LINGO1, LAMC3, UBAP2L, NAPA, OGG1, CIMAP2, PSCA, ATOX1, RPL19, CDC16, SLC7A6OS, ENOSF1, ADHFE1, LYPLA2, ZNF483, ZNF646, ERCC8, NFIX, TMEM237, USP33, MINDY1, PSMD6, SLC30A2,
SLC37A3, ACTMAP, PCDH9, IQCH, STAP2, PPP1R2, ANKRD36C, TUBB2A, CBX5, SLC9A6, APC, ZNF583, LGALS1, ZNF70, PROSER2, TAB1, TXNDC16, USP38, ADCK2, ABCC10, BAG6, ATIC, CORO1A, ASIC2, FECH,
BKGD, CDC37, OSBP2, ZNF382, SLC7A6, SKIC8, DIS3L, RRP1, ARID3A, GNLY, EZH2, ANKRD18B, ZWILCH, EMD, PPCS, RHOBTB2, RAD23B, NEO1, CDK6, SIAH2, CBLL1, METTL6, KCNT2, SDK1, ITGB5,
PRSS56, ACYP2, TH, SNX25, SRSF7, FGF4, CDH3, BMP4, EBAG9, STXBP3, GPAM, STAG3, ZSCAN9, CITED4, LY6G5C, RAD54L, IRF2BPL, ALDH3B1, ARHGEF4, C1orf53, HEXA, SHANK2, LPIN2, CRYBG2, ZBTB18,
EHMT1, ZNF497, COQ8A, ADCY7, ID3, FBXO48, NPR1, TLE4, ATP6V0D1, POLR3C, TMEM94, FDXACB1, ADGRG6, ZNF614, MMP25, TRAV38-2DV8, GNAZ, ATP11B, TMEM187, B3GNT4, CCDC106, SPSB3, ZBTB5, H4C1, ZNF414,
DYNC1LI2, CRYBA2, ZMYM2, ALG8, MTF2, DMAP1, MFSD1, SCGB3A1, NDNF, ADARB1, OSBPL1A, PTTG1, TPR, UBE2E1, UPP1, ELK4, TMT1B, ASGR2, TBC1D20, ZNF18, ADNP, KLHL18, TRAPPC2, ZNF407, ATP13A1,
PPA1, CEACAM7, CDCA4, DDX18, CCDC24, TRIM67, GPX3, G6PD, CMTM4, PHKA1, AFDN, BMS1, ERI2, COL27A1, PTH2R, MT1E, RGS16, NABP1, SARM1, TMEM238, CSGALNACT2, BRMS1, FOSL2, TUBA1C, ZNF784,
PPFIA3, NKD2, BCAT2, PMM2, IL5, ECI1, ALS2, CHTF18, SNRPB, TNS4, HSPA1L, NCDN, SAFB2, UEVLD, RASAL3, CALCA, LAP3, IRF1, PRPF3, LZTFL1, IST1, MDFI, KCNH4, DDX49, NPRL3,
ATP6V0E2, SHC1, TXNL4A, WDR4, TMBIM4, PGAP3, SIPA1L3, MAML3, H2BC11, MSL3, LRRC49, ABHD14A-ACY1, DDX19B, HSDL1, MAIP1, NARS2, WNT1, NUP133, WWC1, SRP9, CRTC1, VMAC, KCNC1, EDC4, BRI3,
CBFB, NHERF2, CSNK2A1, CCNC, USP21, TRMU, PXK, CAMKMT, ENC1, ARHGAP4, PANK4, ATG3, TTC8, EVPL, ASAP3, DOC2B, PRPF31, GLIS2, SMIM8, VPS4B, PMPCA, TAX1BP1, CDC14A, SLC20A2, CHMP2B,
TDP1, NGB, BCR, TRIM7, RXRB, TIAM1, TTLL9, TTYH2, TDRD15, DALRD3, RNF214, PLEKHF1, LARP1, MAP4K3, MNT, ALMS1, NOG, ZNF397, AP4B1, ZNF706, SEC13, ZBTB26, ITGB7, GCDH, CRYZL1,
CCDC90B, TBX6, ANO10, TDRD3, SLC4A3, ACBD4, ANAPC2, MYDGF, RAB29, C1QTNF2, TSPAN10, GPATCH3, KLHL35, TIMM17B, MED8, KCNIP2, TSSK3, NALF1, VPS37A, PDZD7, RPL15, FOXK2, GUCD1, ACAT2, PTPRS,
FANCC, SERPINA6, VPS37D, TMEM235, CACNA1A, SNX15, PLSCR1, RUNX2, SMIM12, MUC1, CDIN1, RARS1, POLR1F, MAPK1IP1L, LTV1, ZNF214, ZNF846, JMJD8, PTH1R, PRDX6, LDB1, EHD1, OSBPL9, RAB11FIP5, PNPLA7,
RPS29, KATNBL1, GIPC3, TBC1D17, TMEFF2, LRRC36, GSS, RARB, CHST3, COG4, COQ8B, MAPK12, ALDH1L1, GSTCD, ZNF544, CLU, GLYCTK, CHUK, STK31, SATB1, CLIP2, CSNK1D, ANXA9, UBAP2, ADRA2B,
ANKRD23, DIAPH3, EPS8L3, WARS2, ATE1, ABL1, IL17D, OTX1, GGA2, MAP2K3, E2F2, RECK, LAYN, ADAP1, ASTE1, STAU2, PSME3, TBC1D19, RITA1, H2AC4, CHD2, ELP5, MRPL34, WDR24, ECI2,
ASPHD2, INO80B-WBP1, MGST3, MCM2, FOXA1, ST3GAL6, TTC19, RNF167, ZFAND3, F7, ATL3, CCT3, TOR1AIP1, TSEN34, CD300LG, FAM78B, SMOX, SLC4A10, CTDSPL, RAC3, HECTD4, RBM17, PIK3IP1, B4GALNT4, ARHGAP1,
FBXW4, CBLN1, TBX3
